Phenotype: cell membrane organization biogenesis variant
Species: Caenorhabditis elegans
Database: WormBase phenotype annotations
Description: Variations in the process(es) involved in the assembly, transport, arrangement or disassembly of cell membrane structures or components compared to control.
Identifier: WBPhenotype:0001982
Parent terms: is a cell organization biogenesis variant

Genes whose perturbation gives this phenotype (330):
- 21ur-15248: (allele) WBPaper00040893
- acs-1: (allele) WBPaper00040893; (RNAi) WBPaper00038381; (RNAi) WBPaper00040893
- act-4: (RNAi) WBPaper00038381
- act-5: (RNAi) WBPaper00038381
- air-1: (RNAi) WBPaper00038381
- ani-2: (RNAi) WBPaper00038381
- apb-1: (RNAi) WBPaper00038381
- apc-11: (RNAi) WBPaper00038381
- aps-1: (RNAi) WBPaper00038381
- arf-1 (ADP-ribosylation factor 1-like 2): (RNAi) WBPaper00038381
- arf-5: (RNAi) WBPaper00038381
- atad-3: (RNAi) WBPaper00038381
- atln-1 (GB1/RHD3-type G domain-containing protein): (RNAi) WBPaper00038381
- atp-1: (RNAi) WBPaper00038381
- atp-2: (RNAi) WBPaper00038381
- atp-3: (RNAi) WBPaper00038381
- atp-4: (RNAi) WBPaper00038381
- atx-2: (RNAi) WBPaper00038381
- B0041.9: (RNAi) WBPaper00038381
- bath-44: (RNAi) WBPaper00038381
- C01B9.1: (RNAi) WBPaper00038381
- C02F5.12: (RNAi) WBPaper00038381
- C03H5.10: (RNAi) WBPaper00038381
- C11E4.6: (RNAi) WBPaper00038381
- C28A5.t2: (RNAi) WBPaper00038381
- C36A4.4: (RNAi) WBPaper00038381
- C37C3.2: (RNAi) WBPaper00038381
- C47G2.3: (RNAi) WBPaper00038381
- C56A3.8: (RNAi) WBPaper00038381
- cbd-1: (RNAi) WBPaper00038381
- cbp-1: (RNAi) WBPaper00038381
- ccf-1: (RNAi) WBPaper00038381
- ccm-3: (RNAi) WBPaper00038381
- cct-1: (RNAi) WBPaper00038381
- cct-2: (RNAi) WBPaper00038381
- cct-4: (RNAi) WBPaper00038381
- cct-5: (RNAi) WBPaper00038381
- cct-6: (RNAi) WBPaper00038381
- cct-7: (RNAi) WBPaper00038381
- cct-8 (CCT-theta;T-complex protein 1 subunit theta): (RNAi) WBPaper00038381
- cdc-25.1: (RNAi) WBPaper00038381
- cdc-26: (RNAi) WBPaper00038381
- cdk-1: (RNAi) WBPaper00038381
- ceh-43: (RNAi) WBPaper00038381
- cgh-1: (RNAi) WBPaper00038381
- chs-1: (RNAi) WBPaper00038381
- chs-2: (RNAi) WBPaper00038381
- cogc-2: (RNAi) WBPaper00038381
- col-131: (RNAi) WBPaper00038381
- copa-1: (RNAi) WBPaper00038381
- copb-1: (RNAi) WBPaper00038381
- copb-2 (putative coatomer subunit beta'): (RNAi) WBPaper00038381
- copd-1: (RNAi) WBPaper00038381
- copg-1: (RNAi) WBPaper00038381
- copz-1: (RNAi) WBPaper00038381
- csn-6: (RNAi) WBPaper00038381
- cwf-19L2: (RNAi) WBPaper00038381
- cyb-1: (RNAi) WBPaper00038381
- cyb-3: (RNAi) WBPaper00038381
- cyk-4: (RNAi) WBPaper00038381
- czw-1: (RNAi) WBPaper00038381
- D1007.20: (RNAi) WBPaper00038381
- dars-1: (RNAi) WBPaper00038381
- dhc-3: (RNAi) WBPaper00038381
- dut-1: (RNAi) WBPaper00038381
- dyn-1 (Dynamin): (RNAi) WBPaper00038381
- E03H4.8 (COPA/B second beta-propeller domain-containing protein): (RNAi) WBPaper00038381
- ect-2: (RNAi) WBPaper00038381
- eef-1A.1: (RNAi) WBPaper00038381
- eef-2: (RNAi) WBPaper00038381
- efr-3: (RNAi) WBPaper00038381
- egg-4: (RNAi) WBPaper00038381
- egg-5: (RNAi) WBPaper00038381
- eif-1: (RNAi) WBPaper00038381
- eif-2beta: (RNAi) WBPaper00038381
- eif-3.B: (RNAi) WBPaper00038381
- eif-3.D (Eukaryotic translation initiation factor 3 subunit D): (RNAi) WBPaper00038381
- emb-9: (RNAi) WBPaper00038381
- erh-2: (RNAi) WBPaper00038381
- etr-1: (RNAi) WBPaper00038381
- evl-20: (RNAi) WBPaper00038381
- exos-9: (RNAi) WBPaper00038381
- F01G10.9: (RNAi) WBPaper00038381
- F15D3.4: (RNAi) WBPaper00038381
- F21D12.2 (uncharacterized protein): (RNAi) WBPaper00038381
- F21D5.7: (RNAi) WBPaper00038381
- F23H11.2: (RNAi) WBPaper00038381
- F26C11.3: (RNAi) WBPaper00038381
- F29G6.1: (RNAi) WBPaper00038381
- F32D8.13: (RNAi) WBPaper00038381
- F32D8.5: (RNAi) WBPaper00038381
- F37C12.14 (Ovule protein): (RNAi) WBPaper00038381
- F38A1.8 (SRP54-type proteins GTP-binding domain-containing protein): (RNAi) WBPaper00038381
- F45G2.8: (RNAi) WBPaper00038381
- F46A8.3: (RNAi) WBPaper00038381
- F49C12.12: (RNAi) WBPaper00038381
- F55B11.2: (RNAi) WBPaper00038381
- F58B6.11 (uncharacterized protein): (RNAi) WBPaper00038381
- fars-1: (RNAi) WBPaper00038381
- fasn-1: (RNAi) WBPaper00038381
- fbxa-215: (RNAi) WBPaper00038381
- fdps-1: (RNAi) WBPaper00038381
- gap-2: (RNAi) WBPaper00038381
- gbf-1: (RNAi) WBPaper00038381
- gck-1: (RNAi) WBPaper00038381
- gfat-1: (RNAi) WBPaper00038381
- gfat-2: (RNAi) WBPaper00038381
- ggtb-1: (RNAi) WBPaper00038381
- gld-1: (RNAi) WBPaper00038381
- gld-2 (Poly(A) RNA polymerase gld-2;polynucleotide adenylyltransferase): (RNAi) WBPaper00038381
- gld-3: (RNAi) WBPaper00038381
- gna-2: (RNAi) WBPaper00038381
- hel-1: (RNAi) WBPaper00038381
- his-47: (RNAi) WBPaper00038381
- his-57: (RNAi) WBPaper00038381
- his-61: (RNAi) WBPaper00038381
- his-65: (RNAi) WBPaper00038381
- his-68: (RNAi) WBPaper00038381
- hmgr-1: (RNAi) WBPaper00038381
- hmgs-1: (RNAi) WBPaper00038381
- hrg-2: (allele) WBPaper00040730
- hrpr-1: (RNAi) WBPaper00038381
- hsp-1 (Heat shock protein hsp-1): (RNAi) WBPaper00038381
- hsp-4: (RNAi) WBPaper00038381
- hsp-90: (RNAi) WBPaper00038381
- ifet-1: (RNAi) WBPaper00038381
- iff-1: (RNAi) WBPaper00038381
- imb-3: (RNAi) WBPaper00038381
- ins-17: (RNAi) WBPaper00038381
- ints-4: (RNAi) WBPaper00038381
- inx-14: (RNAi) WBPaper00038381
- inx-8: (RNAi) WBPaper00038381
- inx-9 (Innexin): (RNAi) WBPaper00038381
- itr-1: (RNAi) WBPaper00038381
- kdp-1: (RNAi) WBPaper00038381
- kin-18: (RNAi) WBPaper00038381
- kin-19: (RNAi) WBPaper00038381
- lam-2: (RNAi) WBPaper00038381
- lars-1: (RNAi) WBPaper00038381
- let-60: (RNAi) WBPaper00038381
- let-711: (RNAi) WBPaper00038381
- let-754: (RNAi) WBPaper00038381
- let-767: (RNAi) WBPaper00038381
- lin-3: (RNAi) WBPaper00038381
- lin-41: (RNAi) WBPaper00038381
- lin-45: (RNAi) WBPaper00038381
- lpd-5: (RNAi) WBPaper00038381
- lpd-7: (RNAi) WBPaper00038381
- lpin-1: (RNAi) WBPaper00038381
- mdt-15: (RNAi) WBPaper00038381
- mek-2: (RNAi) WBPaper00038381
- mfsd-13.2: (RNAi) WBPaper00038381
- mpk-1: (RNAi) WBPaper00038381
- mrg-1: (RNAi) WBPaper00038381
- mrps-10: (RNAi) WBPaper00038381
- mup-2: (RNAi) WBPaper00038381
- ned-8: (RNAi) WBPaper00038381
- nhr-23: (RNAi) WBPaper00038381
- nkb-1: (RNAi) WBPaper00038381
- nmt-1: (RNAi) WBPaper00038381
- nmy-2: (RNAi) WBPaper00038381
- noah-2: (RNAi) WBPaper00038381
- noca-1: (RNAi) WBPaper00038381
- npp-10: (RNAi) WBPaper00038381
- npp-7: (RNAi) WBPaper00038381
- nsf-1: (RNAi) WBPaper00038381
- nspb-1: (RNAi) WBPaper00038381
- nspb-2: (RNAi) WBPaper00038381
- nspb-3: (RNAi) WBPaper00038381
- nspb-4: (RNAi) WBPaper00038381
- nspb-5: (RNAi) WBPaper00038381
- nud-1: (RNAi) WBPaper00038381
- oops-1: (RNAi) WBPaper00038381
- orai-1: (RNAi) WBPaper00038381
- osgn-1: (RNAi) WBPaper00038381
- ostb-1: (RNAi) WBPaper00038381
- paa-1: (RNAi) WBPaper00038381
- pab-1: (RNAi) WBPaper00038381
- pas-3: (RNAi) WBPaper00038381
- pas-6: (RNAi) WBPaper00038381
- pat-10: (RNAi) WBPaper00038381
- pat-3: (RNAi) WBPaper00038381
- pat-4: (RNAi) WBPaper00038381
- pbs-1: (RNAi) WBPaper00038381
- pbs-4: (RNAi) WBPaper00038381
- pbs-5: (RNAi) WBPaper00038381
- pbs-6: (RNAi) WBPaper00038381
- pdha-1: (RNAi) WBPaper00038381
- perm-2: (RNAi) WBPaper00038381
- perm-3: (RNAi) WBPaper00038381
- perm-4: (RNAi) WBPaper00038381
- perm-5: (RNAi) WBPaper00038381
- pes-8: (RNAi) WBPaper00038381
- pigb-1: (RNAi) WBPaper00038381
- pitp-1: (RNAi) WBPaper00038381
- plc-1: (RNAi) WBPaper00038381
- plc-3: (RNAi) WBPaper00038381
- plrg-1: (RNAi) WBPaper00038381
- pnk-1: (RNAi) WBPaper00038381
- pod-1: (RNAi) WBPaper00038381
- pop-1: (RNAi) WBPaper00038381
- ppk-1: (RNAi) WBPaper00038381
- pqn-80 (HUN domain-containing protein;Hpc2-related domain-containing protein): (RNAi) WBPaper00038381
- puf-3: (RNAi) WBPaper00038381
- R09E10.6 (DUF7778 domain-containing protein): (RNAi) WBPaper00038381
- R151.11: (RNAi) WBPaper00038381
- R151.12: (RNAi) WBPaper00038381
- R151.13: (RNAi) WBPaper00038381
- R186.3: (RNAi) WBPaper00038381
- R186.8: (RNAi) WBPaper00038381
- rab-1: (RNAi) WBPaper00038381
- rab-11.1: (RNAi) WBPaper00038381; (RNAi) WBPaper00040428
- ral-1 (small monomeric GTPase): (RNAi) WBPaper00038381
- ran-1 (GTP-binding nuclear protein ran-1): (RNAi) WBPaper00038381
- rbx-1: (RNAi) WBPaper00038381
- rga-3: (RNAi) WBPaper00038381
- rho-1: (RNAi) WBPaper00038381
- ribo-1: (RNAi) WBPaper00038381
- rig-6: (RNAi) WBPaper00038381
- rike-1: (RNAi) WBPaper00038381
- rme-2: (RNAi) WBPaper00038381
- rme-8: (RNAi) WBPaper00038381
- rnr-2: (RNAi) WBPaper00038381
- rog-1 (IRS-type PTB domain-containing protein): (RNAi) WBPaper00038381
- rpc-2: (RNAi) WBPaper00038381
- rpl-11.1: (RNAi) WBPaper00038381
- rpl-18: (RNAi) WBPaper00038381
- rpl-18A: (RNAi) WBPaper00038381
- rpl-19: (RNAi) WBPaper00038381
- rpl-21: (RNAi) WBPaper00038381
- rpl-23A.2: (RNAi) WBPaper00038381
- rpl-3: (RNAi) WBPaper00038381
- rpl-30: (RNAi) WBPaper00038381
- rpl-35: (RNAi) WBPaper00038381
- rpl-36A: (RNAi) WBPaper00038381
- rpl-4: (RNAi) WBPaper00038381
- rpl-6: (RNAi) WBPaper00038381
- rpl-7: (RNAi) WBPaper00038381
- rplp-0: (RNAi) WBPaper00038381
- rpn-1: (RNAi) WBPaper00038381
- rpn-2: (RNAi) WBPaper00038381
- rpn-3: (RNAi) WBPaper00038381
- rpn-6.1: (RNAi) WBPaper00038381
- rpn-7: (RNAi) WBPaper00038381
- rps-10: (RNAi) WBPaper00038381
- rps-14: (RNAi) WBPaper00038381
- rps-26: (RNAi) WBPaper00038381
- rps-5 (Small ribosomal subunit protein uS7): (RNAi) WBPaper00038381
- rps-6 (Small ribosomal subunit protein eS6): (RNAi) WBPaper00038381
- rps-7: (RNAi) WBPaper00038381
- rps-9: (RNAi) WBPaper00038381
- rpt-1: (RNAi) WBPaper00038381
- rpt-3: (RNAi) WBPaper00038381
- sar-1: (RNAi) WBPaper00038381
- sec-12: (RNAi) WBPaper00038381
- sec-23: (RNAi) WBPaper00038381
- sec-24.1: (RNAi) WBPaper00038381
- sec-5: (RNAi) WBPaper00038381
- sec-61.A (Translocon Sec61/SecY plug domain-containing protein): (RNAi) WBPaper00038381
- sftb-1: (RNAi) WBPaper00038381
- skp-1: (RNAi) WBPaper00038381
- slx-1: (RNAi) WBPaper00038381
- sly-1: (RNAi) WBPaper00038381
- smgl-1: (RNAi) WBPaper00038381
- smk-1: (RNAi) WBPaper00038381
- sna-3: (RNAi) WBPaper00038381
- snap-1: (RNAi) WBPaper00038381
- snap-29: (RNAi) WBPaper00038381
- snr-1: (RNAi) WBPaper00038381
- snr-4: (RNAi) WBPaper00038381
- snr-5: (RNAi) WBPaper00038381
- snr-6 (putative small nuclear ribonucleoprotein E): (RNAi) WBPaper00038381
- spcs-1: (RNAi) WBPaper00038381
- spcs-2 (Signal peptidase complex subunit 2): (RNAi) WBPaper00038381
- spcs-3: (RNAi) WBPaper00038381
- spk-1: (RNAi) WBPaper00038381
- srpa-68: (RNAi) WBPaper00038381
- srz-23: (RNAi) WBPaper00038381
- stt-3: (RNAi) WBPaper00038381
- syf-3: (RNAi) WBPaper00038381
- syx-18: (RNAi) WBPaper00038381
- syx-4: (RNAi) WBPaper00038381
- szy-4 (Suppressor of ZYg-1): (RNAi) WBPaper00038381
- T05G5.17: (RNAi) WBPaper00038381
- T05H4.11: (RNAi) WBPaper00038381
- tads-1: (RNAi) WBPaper00038381
- tag-307: (RNAi) WBPaper00038381
- tag-335 (Mannose-1-phosphate guanylyltransferase catalytic subunit beta): (RNAi) WBPaper00038381
- tat-5: (RNAi) WBPaper00040428
- tba-1: (RNAi) WBPaper00038381
- tbg-1: (RNAi) WBPaper00038381
- tfg-1: (RNAi) WBPaper00038381
- thoc-2: (RNAi) WBPaper00038381
- timm-23: (RNAi) WBPaper00038381
- tkr-3: (RNAi) WBPaper00038381
- tln-1: (RNAi) WBPaper00038381
- tomm-40: (RNAi) WBPaper00038381
- tost-1 (Protein tost-1): (RNAi) WBPaper00038381
- tpst-2: (RNAi) WBPaper00038381
- trcs-1: (RNAi) WBPaper00038381
- trcs-2: (RNAi) WBPaper00038381
- trpp-3: (RNAi) WBPaper00038381
- ttr-14: (RNAi) WBPaper00038381
- txdc-9: (RNAi) WBPaper00038381
- uba-1: (RNAi) WBPaper00038381
- ubq-1: (RNAi) WBPaper00038381
- ubq-2: (RNAi) WBPaper00038381
- ucr-1: (RNAi) WBPaper00038381
- ule-1: (RNAi) WBPaper00038381
- unc-45: (RNAi) WBPaper00038381
- use-1: (RNAi) WBPaper00038381
- vab-15: (RNAi) WBPaper00038381
- vha-1: (RNAi) WBPaper00038381
- vha-10: (RNAi) WBPaper00038381
- vha-11: (RNAi) WBPaper00038381
- vha-13: (RNAi) WBPaper00038381
- vha-14: (RNAi) WBPaper00038381
- vha-16: (RNAi) WBPaper00038381
- vha-17: (RNAi) WBPaper00038381
- vha-19: (RNAi) WBPaper00038381
- vha-2: (RNAi) WBPaper00038381
- vha-4: (RNAi) WBPaper00038381
- vha-8: (RNAi) WBPaper00038381
- vha-9: (RNAi) WBPaper00038381
- vtip-1: (RNAi) WBPaper00038381
- wee-1.3: (RNAi) WBPaper00038381
- Y54F10AR.1: (RNAi) WBPaper00038381
- Y54G2A.15 (SCP domain-containing protein): (RNAi) WBPaper00038381
- ykt-6 (synaptobrevin family protein): (RNAi) WBPaper00038381
- ZC247.1: (RNAi) WBPaper00038381
